Organism: Drosophila melanogaster
Source: FlyBase phenotype annotations (phenotypic class, or the anatomical structure affected)

Genes whose perturbation gives this phenotype (29):
- heca (headcase): heca<Δ84> (larval stage) PMID:30841641; heca<19> (third instar larval stage) PMID:30841641; heca<43> (larval stage) PMID:30841641
- shrb (shrub): shrb<G5> (increased number, larval stage, somatic clone) PMID:38828842
- S (Star): S<1> (larval stage, conditional) PMID:22134547
- Zir (Zizimin-related): Zir<BG00267> (larval stage) PMID:22634526
- mxc (multi sex combs): mxc<1> PMID:37281385; mxc<G43> PMID:12454071; mxc<1> PMID:12454071; 2 more
- cher (cheerio): cher<1> (ectopic) PMID:16616709
- et (eye transformer): et<18A> PMID:20689801
- dl (dorsal): dl<UAS.GFP> (cell non-autonomous, larval stage, somatic clone, increased number) PMID:24009508
- Rac2 (Rac2): Rac2<Δ> PMID:16098145
- splo: splo<3A8> (increased number) PMID:15302597
- hop (hopscotch): hop<Tum> (increased number, larval stage) PMID:34544850; hop<Tum> (third instar larval stage) PMID:19737914; hop<Tum> (ectopic) PMID:15489525; 7 more
- cact (cactus): cact<E8> (larval stage) PMID:9550723; cact<7> PMID:12454071; cact<3> (larval stage) PMID:9550723
- Lime (Linking immunity and metabolism): Lime<MI02952> (larval stage) PMID:31085193
- PPO1 (Prophenoloxidase 1): PPO1<Bc> PMID:11161576
- Raf (Raf oncogene): Raf<12> PMID:11919715; Raf<11> PMID:11919715
- l(3)mbn (lethal (3) malignant blood neoplasm): l(3)mbn<unspecified> (ectopic) PMID:12598653
- dpp (decapentaplegic): dpp<d6> (conditional, third instar larval stage) PMID:18815369
- Tl (Toll): Tl<10b> (increased number, larval stage) PMID:38035083; Tl<10b> (increased number) PMID:15882582; Tl<10b> (ectopic) PMID:15489525; 2 more
- Nrg (Neuroglian): Nrg<G00305> (conditional, larval stage) PMID:19320973
- N (Notch): N<55e11> (cell non-autonomous, somatic clone, third instar larval stage) PMID:24318532
- ytr (yantar): ytr<5E24> (increased number) PMID:15302597
- Vps35 (Vacuolar protein sorting 35): Vps35<EY14200> PMID:18057029
- Zfrp8 (Zinc finger protein RP-8): Zfrp8<SM206> (increased number) PMID:17522156
- ush (u-shaped): ush<VX22> (larval stage) PMID:17936744; ush<VX22> (third instar larval stage) PMID:19737914
- spag (spaghetti): spag<k12101> PMID:24659248
- ecd (ecdysoneless): ecd<1> PMID:11846478
- krz (kurtz): krz<S047819> PMID:10880488; krz<c01503> (increased number, third instar larval stage) PMID:24077307
- pkdt: pkdt<5K29> (increased number) PMID:15302597
- Tsp68C (Tetraspanin 68C): Tsp68C<+t3.0> PMID:15480416

Phenotype: lamellocyte
Hemocyte of the larva that is large, flat and regularly shaped and is involved encapsulation as part of the immune response. They contain short and narrow vesicles of rough endoplasmic reticulum, a well developed Golgi apparatus and some free ribosomes. Lamellocytes are not found in embryos and adults, and are rare in healthy larvae, although their differentiation can be induced by parasitoid wasp infection. Lamellocytes are involved in encapsulating and killing parasites. They differentiate both from the lymph gland and from the sessile hemocyte population. They express atilla (Cattenoz et al., 2020).
Identifier: FBbt:00001687
Parent terms: is a embryonic/larval hemocyte; is a mesodermal derivative
